Disease: combined oxidative phosphorylation deficiency 20
Species: Caenorhabditis elegans
Database: Alliance of Genome Resources disease annotations
Description: A combined oxidative phosphorylation deficiency that has material basis in homozygous or compound heterozygous mutation in the VARS2 gene on chromosome 6p21.33.
Identifier: DOID:0111478
Synonyms: COMBINED OXIDATIVE PHOSPHORYLATION DEFECT TYPE 20; COXPD20; VARS2-RELATED CONDITION; VARS2-RELATED DISORDERS
Parent terms: is a autosomal recessive disease; is a combined oxidative phosphorylation deficiency
Evidence codes: IEA electronic annotation

Associated genes (2):
- glp-4 (Valine--tRNA ligase): implicated via orthology, IEA based on VARS2 (Hsa), VAS1 (Sce)
- vars-1 (valine--tRNA ligase): implicated via orthology, IEA based on VARS2 (Hsa)
